microRNA set: mitochondrial respiratory chain complex II, succinate dehydrogenase complex (ubiquinone) (GO:0005749)
Species: Mus musculus
Database: miEAA, GO Annotations indirect mature

microRNAs (1):
- mmu-miR-7b-5p
